Gene set: negative regulation of intracellular signal transduction (GO:1902532)
Species: Caenorhabditis elegans
Database: WormEnrichr library GO Biological Process GeneRIF
Set type: genes linked to the term through PubMed papers that mention both

Genes (13):
agef-1, arf-5, cmk-1, glr-1, let-23, ocr-2, osm-9, skn-1, sys-1, tom-1, unc-101, unc-13, unc-18
